# positive regulation of blood vessel endothelial cell migration

Organism: Bos taurus
Source: Gene Ontology annotations
Aspect: biological process
Evidence codes: IBA biological aspect of ancestor; IEA electronic annotation; ISS sequence or structural similarity

Any process that activates or increases the frequency, rate or extent of the migration of the endothelial cells of blood vessels.

Genes annotated directly (3):
- TGFB1 (transforming growth factor beta 1): involved in, IEA; ISS
- AKT2 (AKT serine/threonine kinase 2): involved in, IBA
- FGF2 (fibroblast growth factor 2): involved in, IEA; ISS

Genes annotated directly: involved in, IEA (20):
- ADAM17 (ADAM metallopeptidase domain 17)
- AKT1 (AKT serine/threonine kinase 1)
- ANGPT1 (angiopoietin 1)
- ANGPT4 (angiopoietin 4)
- ATP5F1A (ATP synthase F1 subunit alpha)
- CD40 (CD40 molecule)
- ETS1 (ETS proto-oncogene 1, transcription factor)
- FGF18 (fibroblast growth factor 18)
- GATA2 (GATA binding protein 2)
- HIF1A (hypoxia inducible factor 1 subunit alpha)
- HSPB1 (heat shock protein family B (small) member 1)
- KDR (kinase insert domain receptor)
- P2RX4 (purinergic receptor P2X 4)
- PDPK1 (3-phosphoinositide dependent protein kinase 1)
- PLCG1 (phospholipase C gamma 1)
- PRKD1 (protein kinase D1)
- PRKD2 (protein kinase D2)
- SIRT1 (sirtuin 1)
- SP1 (Sp1 transcription factor)
- THBS1 (thrombospondin 1)

Further genes annotated to more specific terms (13):
- ABL1 (ABL proto-oncogene 1, non-receptor tyrosine kinase)
- ANXA1 (annexin A1)
- CIB1 (calcium and integrin binding 1)
- FGFBP1 (fibroblast growth factor binding protein 1)
- FOXC2 (forkhead box C2)
- GREM1 (gremlin 1, DAN family BMP antagonist)
- HDAC7 (histone deacetylase 7)
- HDAC9 (histone deacetylase 9)
- HMOX1 (heme oxygenase 1)
- PIK3C2A (phosphatidylinositol-4-phosphate 3-kinase catalytic subunit type 2 alpha)
- RHOJ (ras homolog family member J)
- SRPX2 (sushi repeat containing protein X-linked 2)
- TGFBR3 (transforming growth factor beta receptor 3)

Identifier: GO:0043536
Synonyms: up regulation of blood vessel endothelial cell migration; up-regulation of blood vessel endothelial cell migration; upregulation of blood vessel endothelial cell migration
Parent terms: is a positive regulation of endothelial cell migration; is a regulation of blood vessel endothelial cell migration
Regulates: positively regulates blood vessel endothelial cell migration
Child terms with annotated genes: positive regulation of cell migration involved in sprouting angiogenesis (16)
